myeloid progenitor cell differentiation
Mus musculus, Gene Ontology annotations

The process in which a precursor cell type acquires the specialized features of a myeloid progenitor cell. Myeloid progenitor cells include progenitor cells for any of the myeloid lineages.

Identifier: GO:0002318
Parent terms: is a hematopoietic progenitor cell differentiation
Aspect: biological process
Evidence codes: IDA direct assay; IGI genetic interaction; IMP mutant phenotype

Genes annotated directly (8):
- Kit (Kit proto-oncogene receptor tyrosine kinase): acts upstream of or within, IGI with Flt3 PMID:7621074
- Tet2 (tet methylcytosine dioxygenase 2): acts upstream of or within, IMP PMID:21803851
- Jam3 (junction adhesion molecule 3): acts upstream of or within, IMP (occurs in bone marrow; results in acquisition of features of myeloid lineage restricted progenitor cell) PMID:19109565
- Flt3 (FMS-like tyrosine kinase 3): acts upstream of or within, IMP PMID:18245664; IGI with Kit PMID:7621074 | involved in, IMP PMID:18469816
- Mlf1 (myeloid leukemia factor 1): involved in, IDA PMID:10523300
- Runx1 (runt related transcription factor 1): acts upstream of or within, IMP (results in acquisition of features of common myeloid progenitor) PMID:19182774
- Slc37a4 (solute carrier family 37 (glucose-6-phosphate transporter), member 4): acts upstream of or within, IMP (occurs in bone marrow) PMID:16891306
- Braf (B-Raf proto-oncogene, serine/threonine kinase): acts upstream of or within, IMP (results in acquisition of features of common myeloid progenitor) PMID:15784729
